GO term: folic acid catabolic process
Species: Canis lupus familiaris
Database: Gene Ontology annotations
Description: The chemical reactions and pathways resulting in the breakdown of folic acid, pteroylglutamic acid.
Identifier: GO:0046657
Synonyms: folate catabolic process; folate catabolism; folic acid breakdown; folic acid catabolism; folic acid degradation; vitamin B9 catabolic process
Parent terms: is a folic acid-containing compound catabolic process; is a water-soluble vitamin catabolic process; is a dicarboxylic acid catabolic process; is a folic acid metabolic process
Aspect: biological process
Evidence codes: IBA biological aspect of ancestor; IEA electronic annotation

Genes annotated directly (1):
- MTHFS (methenyltetrahydrofolate synthetase): involved in, IEA

Shown not to apply (1):
- PM20D2 (peptidase M20 domain containing 2): involved in, IBA
